Organism: Sus scrofa
Source: Gene Ontology annotations
Aspect: biological process
Evidence codes: IBA biological aspect of ancestor; IEA electronic annotation; ISS sequence or structural similarity

Genes annotated directly (3):
- FH (fumarate hydratase): involved in, ISS
- SHLD3 (shieldin complex subunit 3): involved in, IBA; IEA
- SHLD1 (shieldin complex subunit 1): involved in, IBA; IEA

Genes annotated directly: involved in, IEA (9):
- KMT5C (lysine methyltransferase 5C)
- PARP3 (poly(ADP-ribose) polymerase family member 3)
- SMCHD1 (structural maintenance of chromosomes flexible hinge domain containing 1)
- WRAP53 (WD repeat containing antisense to TP53)
- MAD2L2 (mitotic arrest deficient 2 like 2)
- RIF1 (replication timing regulatory factor 1)
- PRKDC (protein kinase, DNA-activated, catalytic subunit)
- SHLD2 (shieldin complex subunit 2)
- PNKP (polynucleotide kinase 3'-phosphatase)

GO term: positive regulation of double-strand break repair via nonhomologous end joining
Any process that activates or increases the frequency, rate or extent of double-strand break repair via nonhomologous end joining.
Identifier: GO:2001034
Synonyms: positive regulation of NHEJ
Parent terms: is a positive regulation of double-strand break repair; is a regulation of double-strand break repair via nonhomologous end joining
Regulates: positively regulates double-strand break repair via nonhomologous end joining
